Acute monocytic leukemia
Homo sapiens, DisGeNET, curated associations

UMLS: C0023465
Class: Neoplastic Process

Associated genes (26):
- CEBPA (CCAAT enhancer binding protein alpha): score 0.40; GENOMICS_ENGLAND; 1 papers
- DNMT3A (DNA methyltransferase 3 alpha): score 0.40; CTD; 1 papers
- FANCB (FA complementation group B): score 0.40; GENOMICS_ENGLAND; 1 papers
- KMT2A (lysine methyltransferase 2A): score 0.40; CTD; 1 papers
- FANCA (FA complementation group A): score 0.31; GENOMICS_ENGLAND; 1 papers
- BLM (BLM RecQ like helicase): score 0.30; GENOMICS_ENGLAND; 1 papers
- BRCA1 (BRCA1 DNA repair associated): score 0.30; GENOMICS_ENGLAND; 1 papers
- ERCC4 (ERCC excision repair 4, endonuclease catalytic subunit): score 0.30; GENOMICS_ENGLAND; 1 papers
- FANCC (FA complementation group C): score 0.30; GENOMICS_ENGLAND; 1 papers
- FANCD2 (FA complementation group D2): score 0.30; GENOMICS_ENGLAND; 1 papers
- FANCE (FA complementation group E): score 0.30; GENOMICS_ENGLAND; 1 papers
- FANCF (FA complementation group F): score 0.30; GENOMICS_ENGLAND; 1 papers
- FANCG (FA complementation group G): score 0.30; GENOMICS_ENGLAND; 1 papers
- RAD51 (RAD51 recombinase): score 0.30; GENOMICS_ENGLAND; 1 papers
- RAD51C (RAD51 paralog C): score 0.30; GENOMICS_ENGLAND; 1 papers
- XRCC2 (X-ray repair cross complementing 2): score 0.30; GENOMICS_ENGLAND; 1 papers
- MAD2L2 (mitotic arrest deficient 2 like 2): score 0.30; GENOMICS_ENGLAND; 1 papers
- UBE2T (ubiquitin conjugating enzyme E2 T): score 0.30; GENOMICS_ENGLAND; 1 papers
- SBDS (SBDS ribosome maturation factor): score 0.30; GENOMICS_ENGLAND; 1 papers
- FANCL (FA complementation group L): score 0.30; GENOMICS_ENGLAND; 1 papers
- FANCI (FA complementation group I): score 0.30; GENOMICS_ENGLAND; 1 papers
- FANCM (FA complementation group M): score 0.30; GENOMICS_ENGLAND; 1 papers
- PALB2 (partner and localizer of BRCA2): score 0.30; GENOMICS_ENGLAND; 1 papers
- CTC1 (CST telomere replication complex component 1): score 0.30; GENOMICS_ENGLAND; 1 papers
- BRIP1 (BRCA1 interacting DNA helicase 1): score 0.30; GENOMICS_ENGLAND; 1 papers
- SLX4 (SLX4 structure-specific endonuclease subunit): score 0.30; GENOMICS_ENGLAND; 1 papers
